Gene list: PCBP1-AS1
Species: Homo sapiens
Database: Enrichr library lncHUB lncRNA Co-Expression
Set type: genes whose expression correlates most with the named gene across public RNA-seq samples
Resource: https://amp.pharm.mssm.edu/lnchub/

Genes (100):
- ACP1 (acid phosphatase 1)
- ADSS1 (adenylosuccinate synthase 1)
- ANP32A (acidic nuclear phosphoprotein 32 family member A)
- ARPC3 (actin related protein 2/3 complex subunit 3)
- ATP5MC2 (ATP synthase membrane subunit c locus 2)
- ATP5PD (ATP synthase peripheral stalk subunit d)
- ATP6V1C2 (ATPase H+ transporting V1 subunit C2)
- AUP1 (AUP1 lipid droplet regulating VLDL assembly factor)
- BOLA3 (bolA family member 3)
- C2orf68 (chromosome 2 open reading frame 68)
- CCDC150 (coiled-coil domain containing 150)
- CD3E (CD3 epsilon subunit of T-cell receptor complex)
- CEBPZOS (CEBPZ opposite strand)
- COX7A2L (cytochrome c oxidase subunit 7A2 like)
- CPSF3 (cleavage and polyadenylation specific factor 3)
- CSNK2B (casein kinase 2 beta)
- CWC15 (CWC15 spliceosome associated protein)
- DARS1 (aspartyl-tRNA synthetase 1)
- DGUOK (deoxyguanosine kinase)
- DPY30 (dpy-30 histone methyltransferase complex regulatory subunit)
- DUSP11 (dual specificity phosphatase 11)
- ENOSF1 (enolase superfamily member 1)
- ERH (ERH mRNA splicing and mitosis factor)
- ETAA1 (ETAA1 activator of ATR kinase)
- EXOSC1 (exosome component 1)
- EXOSC9 (exosome component 9)
- FANCL (FA complementation group L)
- GARIN2 (golgi associated RAB2 interactor family member 2)
- GEMIN6 (gem nuclear organelle associated protein 6)
- H3-3A (H3.3 histone A)
- HMGB2 (high mobility group box 2)
- HMGN3 (high mobility group nucleosomal binding domain 3)
- HNRNPA1L2 (heterogeneous nuclear ribonucleoprotein A1 like 2)
- HNRNPA3 (heterogeneous nuclear ribonucleoprotein A3)
- HNRNPC (heterogeneous nuclear ribonucleoprotein C)
- HNRNPD (heterogeneous nuclear ribonucleoprotein D)
- HNRNPL (heterogeneous nuclear ribonucleoprotein L)
- IAH1 (isoamyl acetate hydrolyzing esterase 1 (putative))
- KCMF1 (potassium channel modulatory factor 1)
- KHDRBS1 (KH RNA binding domain containing, signal transduction associated 1)
- MAGOH (mago homolog, exon junction complex subunit)
- MAP3K12 (mitogen-activated protein kinase kinase kinase 12)
- MBD2 (methyl-CpG binding domain protein 2)
- MED4 (mediator complex subunit 4)
- METTL5 (methyltransferase 5, N6-adenosine)
- MITD1 (microtubule interacting and trafficking domain containing 1)
- MPHOSPH10 (M-phase phosphoprotein 10)
- MRPL47 (mitochondrial ribosomal protein L47)
- MRPS9 (mitochondrial ribosomal protein S9)
- MTRFR (mitochondrial translation release factor in rescue)
- NACA (nascent polypeptide associated complex subunit alpha)
- NACA2 (nascent polypeptide associated complex subunit alpha 2)
- NOL10 (nucleolar protein 10)
- NOP58 (NOP58 ribonucleoprotein)
- NPM1 (nucleophosmin 1)
- PABPN1 (poly(A) binding protein nuclear 1)
- PCBP1 (poly(rC) binding protein 1)
- PCGF1 (polycomb group ring finger 1)
- PCLAF (PCNA clamp associated factor)
- PDCL3 (phosducin like 3)
- PFDN2 (prefoldin subunit 2)
- PFDN6 (prefoldin subunit 6)
- PPM1G (protein phosphatase, Mg2+/Mn2+ dependent 1G)
- PRPF39 (pre-mRNA processing factor 39)
- PSMA3 (proteasome 20S subunit alpha 3)
- PSMA4 (proteasome 20S subunit alpha 4)
- PSMG2 (proteasome assembly chaperone 2)
- PTMA (prothymosin alpha)
- RAB1A (RAB1A, member RAS oncogene family)
- RBX1 (ring-box 1)
- RDH14 (retinol dehydrogenase 14)
- RGS14 (regulator of G protein signaling 14)
- RNF181 (ring finger protein 181)
- RNF7 (ring finger protein 7)
- SETD6 (SET domain containing 6, protein lysine methyltransferase)
- SF3B4 (splicing factor 3b subunit 4)
- SF3B6 (splicing factor 3b subunit 6)
- SLC5A10 (solute carrier family 5 member 10)
- SMNDC1 (survival motor neuron domain containing 1)
- SNRPA (small nuclear ribonucleoprotein polypeptide A)
- SNRPD3 (small nuclear ribonucleoprotein D3 polypeptide)
- SRSF1 (serine and arginine rich splicing factor 1)
- SRSF3 (serine and arginine rich splicing factor 3)
- SRSF7 (serine and arginine rich splicing factor 7)
- SSB (small RNA binding exonuclease protection factor La)
- SUMO1 (small ubiquitin like modifier 1)
- SUMO2 (small ubiquitin like modifier 2)
- TAF12 (TATA-box binding protein associated factor 12)
- THOC6 (THO complex subunit 6)
- THOC7 (THO complex subunit 7)
- THUMPD2 (THUMP domain 2 tRNA and snRNA guanosine methyltransferase)
- TIMCC (TIM double twin CX3C motif chaperone)
- TPRKB (TP53RK binding protein)
- TRA2A (transformer 2 alpha homolog)
- TRIM59 (tripartite motif containing 59)
- TRIP4 (thyroid hormone receptor interactor 4)
- TRMT112 (tRNA methyltransferase activator subunit 11-2)
- TTC31 (tetratricopeptide repeat domain 31)
- VCPKMT (valosin containing protein lysine methyltransferase)
- ZCCHC8 (zinc finger CCHC-type containing 8)
